# Tim17-related family (TIM17RF)

Organism: Drosophila melanogaster
Source: FlyBase gene groups

Ndufa11 family (NDUFA11) (1):
ND-B14.7

Romo1 family (ROMO1) (1):
CG6878

Tmem135 family (TMEM135) (3):
CG11737 CG31259 CG31454

Timmdc1 family (TIMMDC1) (1):
140up

Tim17 family (TIMM17) (6):
Tim17b1, Tim17a1, Tim17b, Tim17b2, Tim17a2, CG1724

Tim23 family (TIM23F) (1):
Tim23

Tim22 family (TIM22F) (1):
CG31229

Identifier: FBgg0001903
Child terms with annotated genes: Ndufa11 family (NDUFA11) (1); Romo1 family (ROMO1) (1); Tmem135 family (TMEM135) (3); Timmdc1 family (TIMMDC1) (1); Tim17 family (TIMM17) (6); Tim23 family (TIM23F) (1); Tim22 family (TIM22F) (1)
